Factor: CDK9 (cyclin dependent kinase 9) (part 7 of 10)
Species: Homo sapiens
Database: GTRD 20.06
Method: at least one ChIP-seq meta-cluster of the factor in the promoter, -1000 to +100 bp from the transcription start site

Bound genes, continued:
ZIK1, LDHB, AC135050.4, LOC100422497, LINC01947, TMEM168, GRIPAP1, ENSG00000220871, MEGF9, LOC100507562, GLIS1, TM6SF1, KLC1, CHRNG, VSTM2A, M6PR, ENSG00000105694, LIMCH1, ENSG00000236908, MYCBPAP, PDHA1, MT-TN, AL121672.1, ARHGAP19-SLIT1, AL512604.3,
AL354861.3, AC005479.2, ENSG00000270739, SYMPK, ARSK, AC091544.5, PPFIA2, JMJD4P1, LOC100128059, HMX2, ITGB1BP2, LIPH, PITX1, ZNF845, HEBP1, ADGRG1, TMCO4, ARF1, ALG8, ZNF319, FUCA1, STX1B, LRP5L, PLCD4, DDX46,
ENSG00000283189, MED4, ANGPTL2, PICALM, HNRNPD, AC087301.1, SMIM36, LBHD2, BRD10, TCF7L2, LOC100288073, PAOX, COQ2, CLK4, BRD4, AC138811.1, HMGN1P12, RPS15, CT45A3, ATF3, VARS1, ENTPD2, H2AC21, STX6, LINC00426,
MYO19, MLX, BEAN1, LOC400026, AC137630.3, KLHDC1, DIP2A, AC005696.1, ATP5MC3, ENSG00000215398, ERICH4, CSMD3, ENSG00000280326, ENSG00000263682, TIGD6, ARMC2, DENND6A-DT, ARMH1, UTP20, FOXP1, NTRK3-AS1, PSD3, RN7SL385P, SIGLEC12, DSEL-AS1,
DLC1, ENSG00000271361, AL078605.1, ARMH4, GPALPP1, SHPRH, NKAIN3, DAGLA, PPARG, ENSG00000259637, GNS, ITGB5, AC080013.5, RHBDL1, ENSG00000259577, MDGA2, PPP1CA, ENPP1, CCDC57, AL121992.2, EXTL3-AS1, ENSG00000258740, BLTP3A, RAG2, ENSG00000214210,
ENSG00000233902, ZNF687-AS1, CDK14, EPHA10, DROSHA, EDF1, CXCL2, ENSG00000234568, DMKN, UCHL1-DT, KRT18P24, ERICH6-AS1, SLC8A1, VSIG1, NOP2, CHID1, NFIA, ENSG00000264488, ENSG00000255551, LINC02015, ZYX, ENSG00000279930, MIR602, TSPAN18, ENSG00000277112,
ENSG00000280303, TLX1NB, ENSG00000231231, DHX35, SEL1L, AXL, SULT4A1, MTERF1, TRIM72, LINC02898, RPL11P3, TSPAN15, MIR4748, PTPRM, DYNC2I1, MMS22L, AL355297.2, DRC1, LINC02181, APOB, SLC22A12, GIMAP8, GBX1, RAB3GAP2, CCSER1,
NEURL1-AS1, CD38, ESD, RF02164, SHBG, ASPHD2, PTDSS1, SEPTIN4, VPS37A, CTNNBL1, CROCC, RANBP3, FTCD-AS1, SNORD48, SSTR2, AL445685.1, CCDC80, ENSG00000254367, LCP1, ZNF83, HERPUD2, RGL4, NFKBIA, ENSG00000272172, TLE1-DT,
KLHDC9, FUT1, ENSG00000197912, ABHD3, DRC2, AL844908.2, ZNF710, MRPL44, MT-TS2, CHPT1, ENSG00000225398, CD9, ZNF516-DT, MNX1-AS2, PIWIL4-AS1, GAS2, AC231533.1, ENSG00000122043, ID2, CRHR2, AL158832.1, RPL36P11, ENSG00000213568, RPP40, SMIM10L1,
IFT140, ZNF558, RPS16P1, ENSG00000250728, CDK6-AS1, PSG11, SP4, YTHDF3, ACKR3, ENSG00000279650, FOXC1, USP17L24, BORCS5, DPY19L1, SSNA1, LINC01849, LINC02305, UBR1, ENSG00000218672, CU104787.1, CLYBL-AS2, AC117460.1, AACSP1, DDX1, DPP9,
ENSG00000236386, ENSG00000249209, AC078802.1, LIN7B, GDI2, MICOS13, FBXO33, KCNJ15, WNT7A, ENSG00000277513, LINC02168, MIR4497, CD63-AS1, HMGCS1, VWDE, RANGAP1, STEAP2, PRDM12, AC243829.1, ENSG00000279393, GALM, SYN1, EPPK1, TMPPE, HES7,
SDCBP2-AS1, AC010761.1, SORT1, PNMA1, ACAP2, NSD2, USPL1, NIPSNAP1, OLFM2, MFSD8, EPN2-AS1, PRKCE, FBLN1, MIR3925, DZIP1, AC098614.1, FGF12, SDC4, SDCBP, PPRC1, RPS3, KRT73-AS1, ENSG00000266969, NPHP3-AS1, PADI1,
TADA1, ENSG00000213763, ENSG00000267570, TEDC2-AS1, SCPEP1, MIR4665, CFAP46, UNC93B1, FENDRR, RHPN1-AS1, ACVRL1, TXNL4A, ENSG00000275359, RNU6ATAC32P, EXOSC9, RNF225, CRYGD, C5orf47, SPMIP8, ENSG00000248275, PPAT, HDGF, ZNF385B, DGCR10, PLEKHM3,
ZNF345, PRDM16-DT, HOXD3, SPAG9, CMKLR1, ZFP36L2, DAB1, SUSD4, CCDC126, EPOP, FAM216A, ACSF3, GYS1, REEP3, CDK5, ENSG00000271002, ENSG00000278773, MPZL2, FANCD2, CFAP184, CD109-AS1, LINC02323, MAGEB18, RPS6KA4, ZNF416,
BOLA3, DAAM1, ENSG00000235489, ADGRG7, SLC9C2, ENSG00000233203, RDH14, ENTPD5, ENSG00000225275, HSD17B1-AS1, H2BC15, H2AL3, LOC105373888, NSUN6, ENSG00000242960, SHISA3, LOC100533622, GPR37, MRPS33, IGHMBP2, SFN, TRPC6P5, COL18A1, CCNG2, BUB1,
ALDH3B2, RAB39B, ENSG00000239280, DYNLT1, USF3, CDKN2B-AS1, ENSG00000156273, DRC11L, SLC20A1, FBF1, PDZD2, IL2RG, CARD14, ENSG00000259405, ERN2, ZNF461, ZNF56P, CLIP4, SINHCAF, NUDT2, PTPN6, METTL25B, ADGRF3, ENSG00000279164, EMSY,
PMAIP1, ZBTB35, ENSG00000235366, ENSG00000255236, DECR1, SAMD4A, PPP6C, LINC03140, DAD1, TWSG1, ELL, ENSG00000241353, ENSG00000234062, CACHD1, TMBIM1, SYT3, TMT1A, ENSG00000283679, DES, AC018755.1, TRA2B, LINC03235, ACTN1, CIBAR1-DT, ECD,
AP005432.1, ZNF843, ELAVL1, IQCK-AS1, KLHL32, CR1L, RHBDF1, DYNLL2, MIR5702, HELZ2, PTPN23-DT, LINC01931, PARD6G, CCDC87, PIK3C2A, IRAG1-AS1, TRAPPC2L, ENSG00000259512, ENSG00000267336, EDIL3-DT, TDRD1, CPLANE1, WDR45B, LMO2, ARMCX3,
QARS1, PRRC2C, LINC01012, SNORA73, SH2D4A, ENSG00000259404, MT1H, IL13RA1, SPTLC1, AC020900.1, YARS1, EDC3, AC004895.1, PTGFRN, DDX27, MTMR14, ENSG00000279689, ENSG00000229751, ENSG00000276141, ENSG00000235438, KCMF1, ENSG00000224307, DCAF16, EPHX1, MT-TC,
MTX1, H3C4, ENSG00000224807, FBXO11, ENSG00000268849, HLCS-AS1, SHCBP1L, ADARB1, SLC25A20, ZBTB49, P2RY10, CCDC25, IMPG1, VPS25, MT-CO3, ENSG00000279628, ICAM4-AS1, KRT13, RNA5SP88, AC137932.3, ODAD2, AC015819.1, PRKACG, PCED1CP, AC005740.4,
ASPSCR1, LOC124902827, SERPINA3, PRKCZ-AS1, KCTD5, PIM3, SH3RF1, ENSG00000277192, DCAF13, EPHB6, NLRP12, TCP1, MIR3197, AC068672.1, YTHDF1, DLL3, PDE8A, UNK, MAP2K4, TXNRD3, ARMC9, MYCBP2, GAPT, ABR, DNAJC13,
ZNF8, ENSG00000270889, RGS7BP, UBTD1, CD24, AC009126.1, PBX3, MRPS6, GMIP, NCOA1, ZNF470, ENSG00000258754, USP32P1, PXYLP1, NPL, CENPA, ATP8B1-AS1, EGLN1, MCEMP1, EEF1A1P8, BCAP29, SHISAL2A, IER2, LINC01871, PLCB4,
ADAMTS5, TNFAIP8, ZNF587B, MAP3K3, KDM3B, NUDCD3, ENSG00000257129, ENSG00000270434, LINC02875, PEAR1, GATD3, RNU6-1219P, AL162713.1, NUP210L, SNORD38A, CNGB1, BTNL12P, MYL3, RNU6-1262P, MTERF4, AL645608.1, AC106874.1, TRABD-AS1, ENSG00000254618, ENSG00000225774,
TEKT1, G2E3, TRAF2, ARFGEF2, PRODHLP, CSHL1, SH3BP2, ENSG00000270440, PPFIBP1, MDH1B, NABP2, ENSG00000238021, RFX8, PDE5A, TWF2, GPR39, SIX5, FKBP5, NPAP1, PROSER2-AS1, ENSG00000276528, MAPK8IP2, BTD, ENSG00000251670, TTC9C,
MRPL9, ARL4A, LINC00273, DTX3L, ARHGAP9, DDX5, ENSG00000233531, JUP, AF213884.3, MAP1B, AP003119.1, ZNF311, AGMAT, EMC10, ENSG00000258881, COG2, ENSG00000224337, SPRY1, PLAGL2, FCRLA, MITD1, PIGM, LIPT2, MIR23A, SMU1,
LY6G5C, LARGE1, ARL11, AC079171.1, DIAPH3, MARCHF10-AS1, DMTF1, RNU6-1299P, ATP8B3, PRDX6, MANCR, RFC3, C1orf52, DNAJA2-DT, CNPPD1, AL162725.2, MTRF1LP1, UQCC1, MLKL, ENSG00000232342, LOC101927793, ENSG00000234259, MIR3142HG, Z96074.1, ELMOD2,
ENSG00000238166, ZNF285, THAP9-AS1, MIR6807, ITGA2B, ENSG00000261717, QNG1, MIR7974, ANKRD18B, EPO, AKT1S1, AC092143.2, H2AC17, ENSG00000248794, PLIN3, NUP107, TOB2, MIR4727, SLC51A, LRSAM1, ENSG00000257360, LOC124900469, BCL2L2-PABPN1, BCAP31, EMC4,
XIAP, C19orf81, THAP3P1, ELK1, GOLGA2P9, AL008723.2, AC006017.1, AC124283.1, SNX27, EPB41L2, BLK, SLC33A1, GLB1, LRIG2-DT, AL109976.1, ENSG00000278934, USP51, IRF6, ENSG00000253852, RPSAP65, TDRP, ENSG00000254979, SLC9A7, HSD11B1-AS1, LINC01381,
ENSG00000248336, ARSG, SPMIP6, BCOR, ENSG00000260908, PKD1L3, LINC00473, SLIT3, ENSG00000277553, EXOSC2, AC004494.1, ENSG00000277941, ENSG00000269533, ARID2, CLUL1, MEX3A, CNOT11, BMP4, LINC02734, ARL8A, TNFRSF11A, CPPED1, AC068389.3, ZNF879, RNU6-506P,
AL031733.2, H3P1, MTMR4, ENSG00000278918, ING5, CUTC, IZUMO2, RND1, ENSG00000255145, PGM1, BCL2L1, TARID, ZSCAN5A-AS1, PI16, KIF9, MIR5008, AL023881.1, AHRR, ADRM1, ENSG00000236445, DNASE1, ANTXR1, TIRAP-AS1, TMEM18-DT, CSTPP1,
OAZ1, LOC101927702, ENSG00000279589, LOC101927822, ENSG00000243802, PIP5K1A, TTC16, PPCDC, MIR9-1HG, AL353689.2, ADGRG5, AC004069.1, ATPAF1, ATP2B3, STRAP, CIMIP5, RN7SKP248, NUPR1, OR10Y1P, ARB2A, ABCB9, ST8SIA4, IQCK, CREBL2, FCRL5,
RAB32, EIF1AD, ENSG00000232391, HDAC3, HMCES, ANKRD34A, ALG3, MIR320C1, DMC1, DNAJB14, AP001267.1, RP9, DMRTA2, KMT5B, H1-3, CACNA2D4, C2orf76, CFAP44, TENT4A, ZBTB6, GNRHR2, WRAP73, AC127002.2, STUM, SEPTIN4-AS1,
AC006511.4, MIR1915, BFAR, TIMCC, ENSG00000243491, NAPA, AL355537.1, AC096711.2, HDAC2, TMEM41A, LRRC45, AC008840.1, PITPNM3, ENSG00000224669, ENSG00000230955, IKZF5, ARMCX5-GPRASP2, GPBP1, TRIM65, ACVR1B, SOX21, POLR2G, ENSG00000265574, LOC100289206, AL157392.5,
CCDC39-AS1, KCNJ18, NUP37, BLTP3B, ENPP4, SIRT6, HMX1, MIR4632, LOC105372424, ENSG00000229970, GPR146, DCUN1D3, STK16, ENSG00000272205, ENHO, ENSG00000267174, SCRT1, BRF1, SNRPN, F2RL3, AC084082.1, H1-10, PPP3R1, LOC101927687, CATSPERE,
ACVR1, ENSG00000230155, ZMYND19, ENSG00000214889, CARD11, LDHD, MYO18A, LINC00578, SND1, ENSG00000214867, WNT11, ENSG00000244513, MAP7, CROCCP3, ENSG00000267396, ARHGAP27P1-BPTFP1-KPNA2P3, ENSG00000259275, PASK, PLA2G7, EFNA1, ZFPM1, PPDPF, ENSG00000230886, AP1M1, FNDC4,
LRRC52-AS1, AC010320.1, CETN1, ENSG00000249540, ENSG00000233998, MIR4251, NTAN1P2, UPF2, PLD5, MACROH2A2, AC006538.1, NT5DC2, ZNF19, ADORA2B, ENSG00000228144, NNAT, MTBP, FNBP1, ENSG00000230992, INGX, DDX56, LOC124903372, B3GALT5-AS1, CMKLR2, LINC01641,
ZIC5, AMOTL2, PALM2, KLHL21, SLC22A1, RPL17P52, CMBL, ENSG00000272297, FBLL1, ENSG00000257883, ECI2-DT, PBLD, HMG20B, TTC39C, FYTTD1, MIMS2, TXNDC12, ILKAP, ENSG00000224620, DOCK2, AC005837.4, ENSG00000249216, TRIAP1, RBP1, FGF7,
ENSG00000262434, NUDT6, PLPP1, ENSG00000280916, KALRN, CCDC138, FOXA1, TMEM82, MIR4258, ENSG00000233008, DEPDC4, CPNE4, UBXN7-AS1, AJ011931.1, AL353622.2, EFHB, AP005273.1, CD2BP2, MRPS24, SERPINH1, LOC105370802, SNORD88A, ENSG00000250677, ADAM22, TTC19,
MIA2-AS1, PARVA, USP7, PNPLA8, CCM2L, FAM234B, RANBP1, ENSG00000162685, ABHD10, C15orf62, DENND4B, RAB28, NMRAL1, FASTK, ENSG00000255139, LINC01960, LOC100129923, PTGR2, IDH2, SNRPE, AC005609.4, FLRT3, ENSG00000242198, EPS15L1, HOXB-AS1,
NR1D1, AGMO, NRM, PSMD8P1, ENSG00000250508, MTNAP1, WHSC1L2P, RPAP1, H2BC7, ENSG00000261071, LOC124902769, SNORD65, ZNF607, MARK3, IL6-AS1, IGHV3-64, ENSG00000227813, NR2C2AP, WDR4, AL136982.7, MIR662, ODAD3, NUDT16L2P, NAT9, AP000692.2,
ENSG00000274717, APLN, ZRSR2, BX284668.6, ENSG00000256720, SLC8A2, WARS2, SETD4, ARL1, AL117190.2, ENSG00000265698, GIT1, KLHL40, NUTF2P5, POLR2D, TM4SF4, ANKRD10, AC104985.1, MIR4299, ENSG00000213981, CEND1, MTNR1B, ENSG00000261423, HIF3A, AC020661.4,
TNFSF13, UQCRQ, AC015712.7, PALB2, PUS7L, METTL4, RMC1, PEX5L, PAX5, NFATC2, ADPRM, SCRN3, NFRKB, LRRC77P, PNPLA3, DTX4, ECHS1, ENSG00000239293, CDYL, CAND1, C1QA, F11R, LDLRAD4, BHLHE41, COLGALT2,
LRRC8B, CYP24A1, TENM4-AS1, AL603839.1, NFKBIZ, RICTOR, ENSG00000230929, LGR5, AC005391.1, CEP89, C11orf65, ZNHIT6, MTCO2P32, ZC3H15, DUSP22, LGI2, AC124066.1, ENSG00000230641, TPCN2, CDH1, ENSG00000261348, ENSG00000258967, ENSG00000242154, RNF20, DOC2B,
LOC101927377, SNORC, ARL16, AC009950.1, TRIM28, AL133240.1, GPR63, IL17RE, NEU4, ENSG00000267048, SLC16A5, CDH23, RNF14P3, DGAT2L7P, KLHL20, POFUT4, CCNL1, EXOC3L1, KBTBD4, PRSS48, DLK1, RNU1-38P, SPATS2, PTPN12, ENSG00000233860,
THBS2, AC008635.1, PRORSD1P, MYL7, ENSG00000268080, N4BP2L1, RTN3, PKNOX2-DT, PRH1, ASIC3, INIP, BCL6B, CIZ1, ENSG00000273112, OTX2, SGCE, MTCO1P12, ENSG00000226822, LINC00933, DNAJC30, EXOSC4, ARHGEF4, WDR35-DT, RABEPK, PIP4P2,
CTNNAL1, CACYBP, BEST2, RBM4B, ENSG00000273154, CMC2, MTFR1L, FAM20A, AC068580.1, ENSG00000240970, HMGN3-AS1, TMEM216, MIR4749, SLC35C1, CHKB-DT, ZNF649, LINC02018, ATAD3C, ENSG00000244879, IGHV3-65, KCNA5, ENSG00000280607, AC080188.1, JAKMIP1-DT, ZNF679,
RASA4B, BST1, CRISPLD2, SLC25A27, SF3A2, BEND6, RABGGTA, TMEM132D, ZFYVE28, AC145207.2, TMEM39A, LINC00943, IER5, ENSG00000213082, AC005520.5, ENSG00000229273, HOXC-AS1, FAM13A, CFAP69, LINC00629, NINJ2, ENSG00000255390, ENSG00000270110, SLC11A2, FOXD3,
ENSG00000278952, ANKRD52, COL9A2, NR1H3, ENSG00000233081, TET2, NACAP5, RBM26-AS1, CDAN1, LIG3, RAB4B, ACSS2, RNA5SP207, MRPL54, ENSG00000231265, RECQL5, CAP1, KCNH4, GXYLT1, ENSG00000267268, H3C8, AL162591.2, GPKOW, EXOC3, FBN3,
ENSG00000254610, NSF, C1orf54, SLC16A12, DHX58, VLDLR, EFNA5, LY6E, POLRMT, SAC3D1, ENSG00000228323, NOG, DIPK1A, TAOK2, ENSG00000248751, CHRNE, MTERF3, GATA4, AL442128.2, ENSG00000253445, KCTD10, ENSG00000266824, LBX2-AS1, NOC2L, NOL11,
LOC124901449, SPCS2, MBTPS1, RNU6-163P, GPR108, AC023509.3, IGHV3-13, PCDH18, HECW2, C11orf91, ENSG00000269243, ENSG00000250282, AL139288.1, CLEC4D, TRIM50, SLC13A5, SETD6, ENSG00000277427, AC010327.5, FOSL1, KCNJ2-AS1, THRAP3, AC025521.1, RNVU1-2, AC073046.1,
DDN-AS1, MIR4766, HOXA10-HOXA9, CLEC7A, KMT5A, TRIM46, SSC5D, NIT2, CAPN12, GPHN, CCDC33, GEMIN8, PANK4, KRT18P65, LINC00562, HDDC2, GALP, SALL1, CPLANE2, RNU6-1137P, ERRFI1, SLC13A4, CDIPTOSP, ACVR2A, LOC102724511,
NR1D2, AL133346.1, TYW1B, AC108868.2, ENSG00000262703, RNU6-199P, ENSG00000213430, BRI3, ENSG00000218018, TIMP3, ACTR3C, CXCR6, BPI, AC002401.4, MT-CO2, SIKE1, LEMD3, ODF2L, ENSG00000149557, ENSG00000269546, ENSG00000184612, AP001160.2, ATF6, RMRP, ZNF100,
ENSG00000259515, ZNF888, AGTPBP1, VCF2, CWH43, ENSG00000230500, RBM33-DT, FBH1, VAMP5, OR2L3, ARL14EPL, ENSG00000279198, ENSG00000272384, DEGS2, RUNDC3A, TMOD4, FAM110B, ENSG00000273047, MIR199B, FRMPD1, ZNF337, KLHL5, RN7SL311P, SEPSECS, AC110760.1,
RXFP1, STXBP6, PGGHG, RWDD3-DT, ARL8B, ENSG00000267533, IGKJ3, LINC00533, CCT4, GNB4, ITGA10, GCC1, NFKB1, CYSTM1, RPL18P4, ENSG00000283310, PHLDB2, RBM24, ENSG00000268889, KNOP1, AC097532.2, RPL15, AGL, CCDC47, FAHD2A,
CCSER2, ABCB4, ENSG00000263343, HJV, MAPK8IP3, TPGS1, USP46, ENSG00000278513, ENSG00000111780, ENSG00000277469, AC016586.1, LDLR, DOK4, CACNA2D1, RHOXF1P1, ENSG00000243696, LINC00856, HLA-DMB, FA2H, HSPE1, LOC102724178, ENSG00000267334, TAF7L, AC004775.1, IFT46,
LACTB2-AS1, GIHCG, ZMYM4, ENSG00000236790, AC008115.1, TMEM275, AP001178.1, HOXA1, MBD6, ENSG00000270588, KCNJ2, ENSG00000250247, ENSG00000177447, SULT1A1, TNFRSF10B-AS1, ENSG00000283187, ENSG00000261884, TARBP1, INO80B, TRIP10, ENSG00000253919, LOC102724479, SFRP5, MATN1, DLL1,
ENSG00000254483, SYF2, VCF1, TRCG1P, OMA1, AC018761.2, UQCRH, KRT78, ENSG00000277922, ZFAND2B, ERLN, MIR6889, YIPF6, RAPGEF3, LOC124904411, MYOZ3, PRKCH, CNPY3, ZNF7, EDNRA, DGKA, NFE2, ENSG00000279821, RPH3AL-AS1, YWHAG,
ENSG00000260469, PWP1, ENSG00000272617, ENSG00000233155, AIRIM, TYW5, FIRRE, TFEC, ENSG00000233073, SPATA13, BCL2A1, POGZ, MT-TY, C21orf58, TSPYL4, DNAJC8, NRG1, EFEMP2, ASGR2, LOC105375610, KHDC1, ST6GALNAC6, CCDC134, SPACA5, AL353581.1,
C5orf15, PPIH, ENSG00000231210, LINC01366, MSLNL, PLAAT1, GZMOP, ZNF136, ENSG00000256847, ENSG00000232208, PRMT2IP, TUBA1B, AC125807.2, SNRPF-DT, DDX39B-AS1, COBLL1, NELFB, IKZF3, SNHG4, PNMA8A, AC119427.1, VTA1, SMOC2, ENSG00000245768, PTPN1,
ENSG00000280254, UBE2QL1, ENSG00000279284, G3BP2, ENSG00000228247, EIF4A3, MIR4736, HOXD12, DERL3, ST18, RPL17-C18orf32, FOXN4, LINC01562, IGF2BP2, AZIN1, LINC01465, H4C12, AC010980.1, ENSG00000248015, HHEX, PRSS23, KCNS2, ENSG00000231184, KCNJ9, NIBAN1,
ENSG00000223896, PHLPP1, AC073508.3, RPS13, MEMO1, BTN3A1, APOA5, PCAT19, SMARCE1P5, RBM12B, ARPP21, MYO9A, ENSG00000223353, WWC2, MRPL50, RPL17P46, CLPB, AC007879.2, CLCN7, ABTB1, SYS1-DBNDD2, IHH, FAM220A, TCF24, AVPR1B-DT,
BLVRB, ATP5ME, MIR6853, LPCAT4, ESAM, SRGAP3, ENSG00000213148, ENSG00000254860, MIR6814, ACSF2, IFI27L1, BZW1, EIF3B, AC008522.1, CLU, IGFBP6, PSMA6, MBD1, NKPD1, SLITRK6, OVGP1, CRAT, MCPH1-DT, AC022784.6, BICRA,
ASCL5, COL6A5, ZNF385D, LGALS12, CMPK2, CGN, PRRT2, H2AC12, ABRACL, SMG8, RPS12P15, MST1, RMDN2, LINC02766, TAAR4P, ENSG00000271086, RPL17P15, ENSG00000265799, TXNRD2, SLC6A20, PUS7, ENSG00000224063, AC010333.3, CCDC71L, ORAI3,
HR, ENSG00000229582, NPAS1, PCYOX1, GCDH, ENSG00000268061, MT-TA, MIR8089, CRYBB2, ZNF710-AS1, GLS, SEC11A, AC026191.1, NPC1, CCNO, SLC25A5-AS1, AL356859.1, AL512506.1, ENSG00000267145, LOC101927572, MIR215, ENSG00000273340, OTUB2, TH, ENSG00000216331,
ENTPD8, A2M, BRINP3, AL139035.1, PHRF1, CTR9, RXFP3, TCAM1P, YBX3, LINC01914, ZNF839, LSM5, CORO2B, BBLN, ABCB8, SLC15A3, ENSG00000225813, CDCA7, MIR191, MYCBP, HIRIP3, KLF13, IZUMO1, ENSG00000277572, LOC124900406,
IFT22, MAT2A, TIGD5, LRRC8C-DT, LINC00863, FLNC, ENSG00000253618, TOP2B, ANKK1, H3C12, AKR1D1, SHKBP1, PNPLA6, RPL23P4, SCNN1D, PARP9, PPP1R16A, PGBD5, CD4, LINC01606, SYNPO, SYT8, ASXL1, SNHG32, SNORD1C,
AC068790.6, LOC124900306, AIDA, DNAJC9-AS1, AL157904.1, HCLS1, AC010997.5, ANPEP, KLK2, ENSG00000250600, MOGAT1, MMEL1, DGAT1, ENSG00000250299, ENSG00000233038, RNU6ATAC31P, AC108693.2, FGF18, XPO6, FGFRL1, ITPR1, AL390866.1, AL450992.1, NEB, ASIC1,
H2BC6, CLDN2, ENSG00000213204, LINC01569, PSMD13, LAT, LCDR, ENSG00000283403, FAM8A1, ENSG00000225216, CPA1, TUBA4B, GAB2, SSBP3P5, CCDC6, MUSTN1, TMOD2, LINC01607, AC026471.1, MIR4634, APOBEC3A, CCDC181, ENSG00000261147, OST4, ANP32E,
ANKRD13A, TYMP, AC022916.1, TTBK2, MZT1, ASPDH, CWC25, RNU1-130P, AC012615.4, APOE, RNU11, TTYH2, NR2F2-AS1, CAMK1, PRM2, AL391863.2, ZNF804A, MIR4787, SRP14P5, AC091544.4, RPS21-DT, ANXA11, ENSG00000249096, SLIRP, AL807752.2,
MED13, RN7SL392P, PGF, TMEM72, JCAD, HSPB2-C11orf52, ENSG00000258111, ENSG00000223847, MAGT1, LINC00301, HADHB, GTF3C3, MPDU1, KIF1A, ENSG00000267082, TLX1, GBP5, AC023137.1, ENSG00000238188, ENSG00000270764, TPRG1L, RAD9B, MMGT1, AC015802.4, GIP,
AC026803.2, ACY1, ZBTB11, ENSG00000254454, SMG1P5, VPS50, PDE4DIPP6, HAPLN3, DOT1L, SNORD53B, CFAP65, DIDO1, ENSG00000251467, PARPBP, AL137244.1, NCAPD2, LINC01273, CAAP1, HYI-AS1, LOC105371200, C16orf95, OGFR-AS1, ENSG00000158747, ZACN, HSPA7,
LINC00200, LOC124909376, PGAP1, TNFRSF18, KLF2, PIGT, MTSS1, LINC01300, TTLL1, MCTS2, CCDC7, SNORD84, ENSG00000259434, FALEC, PRR22, JSRP1, KIF13B, AC245014.3, ENSG00000255400, AL135905.1, AC087623.2, ENSG00000248127, MIR4425, POLR2J4, KANSL2,
EBAG9, RNA5SP113, ABCG5, INPP5A, GATD1-DT, ENSG00000218027, CCL27, SWT1, ENSG00000262959, ENSG00000214265, HSD3B7, HLA-DMA, SIPA1L1-AS1, RAB14, RIOK1, REPS2, C14orf93, ENSG00000251461, DEMA1, LINC01697, AC107074.1, CRYL1, VASH1, MAX, LETMD1,
ENSG00000225264, NIBAN3, CEACAM4, LINC02356, PANO1, LOC105377261, ENSG00000227589, ENSG00000245261, AC134407.1, PSMD5, GALNT1, AC024909.1, ENSG00000251333, RBM4, ADAMTS6, SYNGR4, CSGALNACT2, AGGF1, AC100778.3, ARMC3, MAFB, ORC2, ENSG00000226355, PKD1L1, RBM43,
MANF, ENSG00000250264, ENSG00000246250, SLC16A10, LIPF, ZNF81, PROM1, LINC01089, INPP4A, PDIA2, CFAP73, BCL2L1-AS1, VEPH1, LRRC43, CHMP5, RECQL, SNURF, AL117336.1, AC068389.2, TMEM254, PHB1P17, OTULIN-DT, UBQLN2, ENSG00000266575, PTX3,
DNAJC6, RIMKLA, AC009133.4, TRAT1, MEMO1P4, BBS7-DT, EEF1A2, MIR199A1, ENSG00000213036, MIR3178, VPS13C, BEST1, CIAO1, ANKRD31, TMEM134, MLXIP, MIR1246, PURG, LIPE, MIR7-3HG, RNA5SP528, GANC, MIR4278, PAAF1, RHBG,
ENSG00000237938, SUSD1, C12orf56, FAM50A, ENSG00000258689, DAZL, HUS1, AC009955.3, TLCD4-RWDD3, RASSF2, ENSG00000235064, HNRNPL, MUC4, AKAP11, CERS3, LOC105371083, IBA57, GPA33, C5orf34, SLC23A1, RNU7-182P, ENSG00000255965, LOC124904631, CCN3, CCDC196,
ENSG00000231550, LOC124900470, CRIP1, CHCHD4, ENSG00000235237, PPP1R13B-DT, EEF1A1P24, ATP23, CHD6, COL6A2, ABCC12, AC025810.1, DEFB124, AC008622.2, DVL1, C20orf204, DIO3OS, USP40, MPHOSPH8, SEC23IP, EVC2, CYP27B1, KBTBD7, DDIT4L, SDCBPP1,
ENSG00000250562, FAP, LOC100130612, PTGER4, PPP1R42, EPB41L4A, ENSG00000268975, RABGAP1L, NDUFS7, ENSG00000237955, AL109935.1, HERC1, ENSG00000232508, MAGEE1, OR4D1, FUBP3, FREM3, ZNF362, TPST1, TSPOAP1-AS1, TRUB2, LOC101927588, CD1D, LRRC37A7P, NOS1AP,
ARL2BP, MMP9, AMH, CLGN, AC006213.5, AL589765.4, ENSG00000253882, TMEM30A-DT, ENSG00000279725, ENSG00000186940, CDC73, USP6NL-AS1, LRP6, EIF4EBP2, CABYR, AC015726.2, LINC01429, AC020917.2, RN7SKP260, CMC1, C6orf136, ENSG00000242285, ERLIN2, TEDC1, AP003559.1,
CDCA5, POLB, FBXO41, IGHJ1P, SH3BGR, PGAP6, NCOR1, HOXC9, CAMTA1, HAPLN2, PDLIM4, ENSG00000261437, AC004594.1, PRKAB1, FEZ2, AC021549.1, ZNF561-AS1, LINC01206, ENSG00000272694, NCS1, SHROOM3, ENSG00000266120, SPCS1, MEIS2, RNASE2,
ENSG00000259242, LINC02868, IFT56, NEAT1, PARP1, TSNARE1, RESP18, NEUROD1, ENTPD6, IL18BP, ENSG00000236318, AL049775.2, AC009570.1, INSRR, RNU6-92P, TACR3, ENSG00000225011, SLC22A11, ENSG00000283411, SUPT6H, KCNK2, RNF7, AL353803.5, TMCC3, PIGO-AS1,
ENSG00000226549, ACTA1, ENSG00000283142, MGME1, CD81-AS1, TICAM2, INSIG2, MIR4717, SPATA18, KANK2, RGS22, WDSUB1, ENSG00000258285, LINC01260, AC017076.1, ENSG00000277977, IRF2BP2, DLGAP5, CAV2, AC129510.1, ENSG00000236355, AC027801.4, EFL1, RNF223, AL035427.1,
DDAH2, ARHGAP36, PIGK, CXCL6, CFAP91, RNF122, AL358473.1, ENSG00000225806, CD37, COL4A4, DPH3, SNX18P2, SNORA63B, NDUFC2, TRIM68, CHMP7, ENSG00000261730, ENSG00000278531, ADAM18, TRMT1, CAMKV, SH2B1, ENSG00000256007, ENSG00000275084, AC092279.1,
LNP1, GREB1L, AL158817.1, GPSM2, MIR5695, SLC4A4, PHYH, PTPN14, ENSG00000234076, LINC01108, FLVCR1, HSBP1L1, ENSG00000228624, CCAR2, CASTOR1, ENSG00000281311, C8orf44, DDAH1, LINC02613, ENSG00000257839, ENSG00000226048, AC002456.1, ZNF431, PPP2R5E, ENSG00000278013,
ENSG00000214106, ERICH6B, DDX39A, DHX34, C1orf74, RPA3, CA2, UBR5, ZNF805, CYB561A3, ENSG00000279326, HAS2, RPLP1, RNF217, RAPGEF6, LINC01679, LCE3A, RN7SL230P, AC010654.1, DENND1A, CLSTN3, LINC01890, MIR141, TBC1D10C, ENSG00000223650,
FCHSD2, ENSG00000244490, PEX11B, ZNHIT1, CCDC166, MORC4, IL6ST-DT, PRDM1, AC027682.4, RDM1, PNMA8C, ENSG00000157306, ENSG00000251112, NCOA7, DNAAF11, USP7P1, RN7SL274P, KCNA2, ENSG00000270799, AC006504.7, GDAP2, CDK17, IFNGR2, EEF1AKMT3, CDH20,
OSBPL10, PGR, FOXO3, PSME2, USP4, RNU5E-8P, UBE2S, UQCC2, LINC00474, AC243571.2, INTS11, ENSG00000259592, ENSG00000279333, LYPLA2, C9orf43, RN7SL809P, TNS1, SPIRE2, ATG5, NHSL1, SLC17A3, TEN1, PRKCQ-AS1, PTER, ENSG00000227008,
ENSG00000279641, RNASEH1-DT, ENSG00000256984, ENSG00000258629, LINC01664, NECTIN2, AC120114.2, BCL6, PRKCA, RNMT, NEK10, H2AC13, THAP3, AJ003147.1, TTC23L, TVP23B, VPS29, GOLGA4, H2AC4, AC004584.3, DRGX, KRT83, AP003900.1, MNDA, AL358472.3,
LINC02179, LOC100128833, N4BP2, FBXL9P, PARP15, SUPT16H, XKRX, RNF139-DT, BEX4, LOC105372068, SUSD5, PPFIA3, CFAP298, PDE7A, LPIN1, MIR615, ENSG00000225864, AMDHD2, ENSG00000268804, WBP4, GOPC, TMA16, B4GALT6, ZNF890P, FAM221B,
TBC1D14, ZDHHC13, YWHAZ, ENSG00000231304, CCL3, ALKBH1, CT75, LOC124904974, TRBJ2-2, MIR7850, AL596094.1, LOC101929297, CERS6, CCM2, SEMA3G, SKIC8, AC009163.7, NOP58, IFFO2, AC026202.2, USP10, APH1A, MARK2, ENSG00000236307, BOD1L1,
INPP4B, MRPL24, SOS2, PLEC, ENSG00000267426, ENSG00000267059, ENSG00000271048, WDR33, ARHGAP31, ZFHX3, EMG1, MXRA8, ENTPD7, RNA5SP362, ITIH1, TP53BP2, MIR4637, ENSG00000248092, CATIP-AS1, HECW1-IT1, SUGT1-DT, ATXN8OS, KIF23-AS1, ENSG00000224447, ENSG00000250771,
ZNF782, MKNK2, ENSG00000257622, DHCR7, MSH3, EPS8L3, HSPG2, ASB7, SNORD36A, BAG6, DYRK2, RPS8P1, RASGRP1, TJP3, IGHV4-28, TNC, LOC102724087, RIT1, IFT43, AC124290.2, GASK1B, HOXB-AS3, APOL6, KIF3AP1, NCK1,
PGLS, AC006058.3, BAG4, ENSG00000258748, TRGV4, ACOT2, C1orf220, ENSG00000112541, PDK3, ENSG00000159216, SLC34A1, TPST2, BAIAP3, ZNF670-ZNF695, ENSG00000279036, SMCO4, ILF2, ENSG00000244560, C2CD2L, RPS18P13, RNU6-1099P, ENSG00000260782, PREB, WIF1, PABPC4,
SLC50A1, MCMBP, SH3BGRL2, GABPB2, ENSG00000267532, ENSG00000231976, FSBP, BARHL2, MIR1297, SLC39A11, UBE2B, ENSG00000265798, GOSR2, AC114271.1, MCTP1, AC023300.1, AL121987.1, AC040169.3, U62317.2, NSMCE1, PLEKHG2, PRR15L, CFAP57, HEXIM2, HPSE,
ZSCAN25, CDKL1, COPS7B, AC004803.1, SCARNA1, SLC25A42, SPEN, RABL2A, DIO2, CLEC16A, MIR301B, MAPK1, RFX5, NRIP1, NUMBL, OPTC, ENSG00000249572, IGHM, AP000769.2, COMMD7, BCRP8, ENSG00000259929, AC026954.3, SLC35G2, SPRED1,
SEC24B-AS1, RAP1GAP, INPP5E, RTN4R, KLHL6, FERRY3, LACTB, MME, NDUFS1, ZNF891, SEPTIN7P6, NPEPPSP1, ENSG00000261691, CD84, RBKS, KLF2-DT, PTPRZ1, ENSG00000254064, SPTSSB, AC136475.7, AL591167.1, ABCE1, INF2, FAM107B, DYNLL2-DT,
DLL4, DCTN6, RNA5S17, IER3IP1, TOMM6, AC005609.2, LINC00336, ENSG00000228512, NCK1-DT, FGF12-AS3, SAMM50, RPL37A-DT, XYLB, ENSG00000274024, MCF2L, ENSG00000255254, TMED7-TICAM2, CFAP184-OT1, ENSG00000224418, NOP35P1, ZNF486, MCM2, PHKB, ADNP, LSINCT5,
GAS2L1, ACSL3, MIR4641, TERT, MB21D2, ENSG00000241985, RBM46-AS1, BTAF1, PRR27, RNU6-1062P, GTF2I, SEMA4G, USP38-DT, TFAP2A, AL008638.4, TMSB10, ENSG00000244676, AC133961.1, GRM8, Metazoa_SRP, CXCL14, NOTCH4, ZCCHC17, ZNF397, GSDMC,
ENSG00000257800, ENSG00000227398, NOTUM, CDO1, RBPMS, LINC00968, R3HDM4, UMODL1, SDK1-AS1, ENSG00000232750, PCDHAC1, AC012676.1, PRAM1, SRCAP, ITGB1, SLC25A31, SMYD2, CUX1, LINC02643, SLC22A6, BICRA-AS2, SLC3A2, RFX6, TNNI2, AC135012.2,
AC007610.2, RNVU1-6, ZNF628, MN1, SLC30A5, DEAF1, PDCD6IP, NTAQ1, ZNF213-AS1, IGLV6-57, TMEM185A, USP48, AC009961.1, BNIP1, UNC5C, ENSG00000258982, AL356017.1, NMT1, ANKRD55, ASCC3, HMGN1P17, METTL21A, ENSG00000237004, AC020909.3, IQCH,
ENSG00000283515, SSR3, XXYLT1-AS2, ENSG00000282852, UBA52, TUBB2A, U62631.1, SCMH1-DT, RNU7-55P, LOC101928053, HMGA2, AP3B2, RNF213-AS1, CCR7, LRG1, PIK3R1, CASK, ENSG00000225293, ENSG00000282728, MTND5P25, ST7-OT4, LTV1, ZNF396, GSDMB, TTYH1,
LRFN2, LINC01892, SETDB2, TDRD6-AS1, ZNF222, AP1G1, AC004542.1, ENSG00000226864, HYI, SLC29A3, USP7-AS1, ZBED6, KCNJ11, MYO1B, ENSG00000261130, AC025766.1, MIR3621, CTDSP2, ITIH3, CHCHD1, ENSG00000256128, RPL32, RAB31, ENSG00000235095, SAMD9L
